Organism: Bos taurus
Source: Gene Ontology annotations
Aspect: biological process
Evidence codes: IEA electronic annotation

Genes annotated directly (3):
- B4GALNT2 (beta-1,4-N-acetyl-galactosaminyltransferase 2): involved in, IEA
- CSGALNACT1 (chondroitin sulfate N-acetylgalactosaminyltransferase 1): involved in, IEA
- EXTL2 (exostosin like glycosyltransferase 2): involved in, IEA

GO term: UDP-N-acetylgalactosamine metabolic process
The chemical reactions and pathways involving UDP-N-acetylgalactosamine, a substance composed of N-acetylgalactosamine, a common structural unit of oligosaccharides, in glycosidic linkage with uridine diphosphate.
Identifier: GO:0019276
Synonyms: UDP-N-acetylgalactosamine metabolism
Parent terms: is a amino sugar metabolic process; is a nucleotide-sugar metabolic process
